N,N',N'-Trimethylenediamine
Homo sapiens, Probes & Drugs

Targets (5):
- CARM1 (coactivator associated arginine methyltransferase 1): biochemical pActivity 5.52
- PRMT1 (protein arginine methyltransferase 1): biochemical pActivity 4.41
- PRMT3 (protein arginine methyltransferase 3): biochemical pActivity 4.46
- PRMT6 (protein arginine methyltransferase 6): cellular pActivity 5.3
- PRMT8 (protein arginine methyltransferase 8): biochemical pActivity 5.16
